GO term: endoplasmic reticulum organization
Species: Bos taurus
Database: Gene Ontology annotations
Description: A process that is carried out at the cellular level which results in the assembly, arrangement of constituent parts, or disassembly of the endoplasmic reticulum.
Identifier: GO:0007029
Synonyms: endoplasmic reticulum organisation; ER organisation
Parent terms: is a organelle organization; part of endomembrane system organization
Child terms with annotated genes: endoplasmic reticulum membrane fusion (2); protein insertion into ER membrane (29); endoplasmic reticulum localization (1); endoplasmic reticulum polarization (1); endoplasmic reticulum tubular network organization (10); endoplasmic reticulum membrane organization (9)
Aspect: biological process
Evidence codes: IBA biological aspect of ancestor; IEA electronic annotation; ISS sequence or structural similarity

Genes annotated directly (7):
- ATL1 (atlastin GTPase 1): involved in, IBA
- ATL2 (atlastin GTPase 2): involved in, IBA
- CAV2 (caveolin 2): involved in, ISS
- JAGN1 (jagunal homolog 1): involved in, IEA; IBA
- LRRK2 (leucine rich repeat kinase 2): involved in, IBA; IEA
- RNF112 (ring finger protein 112): involved in, IBA
- SPTSSB (serine palmitoyltransferase small subunit B): acts upstream of or within, ISS | involved in, IBA

Genes annotated directly: involved in, IEA (5):
- TMCC1 (transmembrane and coiled-coil domain family 1)
- SEC16B (SEC16 homolog B, endoplasmic reticulum export factor)
- SEC16A (SEC16 homolog A, endoplasmic reticulum export factor)
- MAPK15 (mitogen-activated protein kinase 15)
- TOR1B (torsin family 1 member B)

Further genes annotated to more specific terms (44):
WNK1, RTN4, SEC61A1, EMC10, WDR83OS, A0A3Q1NMV1, TRAM1, EMC1, BAG6, REEP4, EMC2, GET1, TMEM147, CAMLG, CCDC47, LNPK, VAPB, TMCO1, EMC3, TRAM2, EMC8, NCLN, REEP5, STEEP1, A0A3Q1LIG6,
GET3, ATL3, MMGT1, EMC6, DMTN, REEP2, ZFYVE27, LOC112447392, LOC515570, RETREG3, SHTN1, EMC7, EMC9, POLR2M, GET4, EMC4, LPCAT3, ASNA1, SGTA
